Organism: Homo sapiens
Source: Harmonizome dataset DGIdb Drug Targets 2026
Set type: drug
Association: protein-drug associations by data aggregation and curation
Measurement: association by data aggregation

Genes (13):
- MPO (myeloperoxidase)
- CYP2B6 (cytochrome P450 family 2 subfamily B member 6)
- FAS (Fas cell surface death receptor)
- TNF (tumor necrosis factor)
- SLCO1B1 (solute carrier organic anion transporter family member 1B1)
- MRPL36 (mitochondrial ribosomal protein L36)
- RPSA (ribosomal protein SA)
- ABCB1 (ATP binding cassette subfamily B member 1)
- CYP2C9 (cytochrome P450 family 2 subfamily C member 9)
- CYP2C19 (cytochrome P450 family 2 subfamily C member 19)
- CYP1A2 (cytochrome P450 family 1 subfamily A member 2)
- CYP2D6 (cytochrome P450 family 2 subfamily D member 6 (gene/pseudogene))
- CYP3A4 (cytochrome P450 family 3 subfamily A member 4)

Gene list: PYRAZINAMIDE
Link: https://dgidb.org/results?searchType=drug&searchTerms=PYRAZINAMIDE
